# [pyruvate dehydrogenase (lipoamide)] phosphatase activity (GO:0004741)

Organism: Homo sapiens
Source: miEAA, GO Annotations indirect mature

microRNAs (154):
hsa-miR-4760-3p, hsa-miR-134-3p, hsa-miR-4476, hsa-miR-6514-3p, hsa-miR-6746-5p, hsa-let-7i-5p, hsa-miR-940, hsa-miR-200b-3p, hsa-miR-6894-5p, hsa-miR-4423-5p, hsa-miR-3911, hsa-miR-33a-3p, hsa-miR-3652, hsa-miR-335-5p, hsa-miR-7157-5p, hsa-miR-744-3p, hsa-miR-6787-3p, hsa-miR-2278, hsa-miR-4649-3p, hsa-miR-122-5p, hsa-miR-183-5p, hsa-miR-222-3p, hsa-miR-1909-3p, hsa-miR-514a-5p, hsa-miR-3664-5p,
hsa-miR-125b-5p, hsa-miR-1282, hsa-miR-514b-5p, hsa-miR-371b-5p, hsa-miR-509-3-5p, hsa-miR-4736, hsa-miR-4468, hsa-let-7g-5p, hsa-miR-4295, hsa-miR-4308, hsa-miR-30c-5p, hsa-miR-3202, hsa-miR-3135b, hsa-miR-3158-5p, hsa-miR-6501-5p, hsa-miR-525-5p, hsa-miR-6875-3p, hsa-miR-2115-5p, hsa-miR-1304-3p, hsa-miR-616-5p, hsa-miR-4710, hsa-let-7c-5p, hsa-miR-6715b-3p, hsa-miR-3915, hsa-let-7b-5p,
hsa-miR-4418, hsa-miR-98-5p, hsa-miR-125a-3p, hsa-miR-6808-5p, hsa-miR-147a, hsa-miR-6736-3p, hsa-miR-5194, hsa-miR-423-5p, hsa-miR-454-3p, hsa-miR-1914-3p, hsa-miR-301b-3p, hsa-miR-744-5p, hsa-miR-1273h-3p, hsa-miR-7114-5p, hsa-miR-93-5p, hsa-miR-130b-3p, hsa-miR-216a-5p, hsa-miR-202-3p, hsa-let-7e-5p, hsa-miR-4695-3p, hsa-miR-509-5p, hsa-miR-6811-3p, hsa-miR-513c-5p, hsa-miR-1207-5p, hsa-miR-5197-5p,
hsa-miR-7160-5p, hsa-miR-4763-3p, hsa-miR-106a-3p, hsa-miR-5690, hsa-miR-372-5p, hsa-miR-3665, hsa-miR-4430, hsa-miR-200c-3p, hsa-miR-3190-3p, hsa-miR-6876-5p, hsa-miR-6771-5p, hsa-miR-644a, hsa-let-7d-5p, hsa-miR-891a-3p, hsa-miR-6738-5p, hsa-miR-520a-5p, hsa-miR-3927-3p, hsa-miR-485-5p, hsa-miR-3529-3p, hsa-miR-6831-5p, hsa-miR-301a-3p, hsa-miR-4257, hsa-miR-373-5p, hsa-miR-1252-5p, hsa-miR-429,
hsa-miR-7150, hsa-miR-4494, hsa-miR-764, hsa-miR-3179, hsa-miR-6893-5p, hsa-miR-541-5p, hsa-miR-3065-5p, hsa-miR-7977, hsa-miR-5707, hsa-miR-6818-5p, hsa-miR-3688-5p, hsa-miR-4310, hsa-miR-665, hsa-miR-6818-3p, hsa-miR-3166, hsa-miR-8055, hsa-miR-6734-5p, hsa-miR-130a-3p, hsa-miR-2467-3p, hsa-miR-1257, hsa-miR-6884-5p, hsa-miR-6807-5p, hsa-miR-504-3p, hsa-let-7f-5p, hsa-miR-1-3p,
hsa-miR-4771, hsa-miR-4650-3p, hsa-miR-6833-5p, hsa-miR-4533, hsa-miR-4458, hsa-miR-371a-5p, hsa-miR-6132, hsa-miR-3666, hsa-miR-3184-5p, hsa-miR-1827, hsa-miR-4722-5p, hsa-miR-3154, hsa-miR-3929, hsa-miR-34a-3p, hsa-miR-4291, hsa-let-7a-5p, hsa-miR-4714-5p, hsa-miR-4500, hsa-miR-3928-3p, hsa-miR-4478, hsa-miR-2115-3p, hsa-miR-3180-5p, hsa-miR-4292, hsa-miR-6791-5p, hsa-miR-3613-3p,
hsa-miR-6722-3p, hsa-miR-6836-5p, hsa-miR-670-5p, hsa-miR-214-5p
